GO term: phenylethylamine catabolic process
Species: Gallus gallus
Database: Gene Ontology annotations
Description: The chemical reactions and pathways resulting in the breakdown of phenylethylamine, an amine with pharmacological properties similar to those of amphetamine, occurs naturally as a neurotransmitter in the brain, and is present in chocolate and oil of bitter almonds.
Identifier: GO:0019607
Synonyms: phenylethylamine breakdown; phenylethylamine catabolism; phenylethylamine degradation
Parent terms: is a biogenic amine catabolic process; is a phenylethylamine metabolic process; is a primary amino compound catabolic process
Aspect: biological process
Evidence codes: IBA biological aspect of ancestor

Genes annotated directly (2):
- MAOA (monoamine oxidase A): involved in, IBA
- MAOB (monoamine oxidase B): involved in, IBA
